ABNORMALITY OF THE MUSCULATURE
Homo sapiens, Enrichr library ClinVar 2025

Set type: genes associated with a disease
Resource: https://www.ncbi.nlm.nih.gov/clinvar/

Genes (36):
ACADVL ANO5 BAG3 CAPN3 CFH CHRNE CLCN1 COL6A1 COL6A2 COLQ CORIN CPT2 DES DMD DNAJB6 DNM2 DOK7 DYSF FKRP FLNC GFPT1 GMPPB LAMA2 LMNA MYH7
NEB POMT1 RAPSN RYR1 SCN4A SGCA SGCB SGCG SH2D3C TCAP VRK1
